Organism: Mus musculus
Source: TFLink, small-scale evidence

Targets (15):
- Bdnf (brain derived neurotrophic factor): chromatin immunoprecipitation assay, inferred by curator [GTRD, TRRUST]; PMID 21832040, 29087512, 27924024, 18075316
- Brinp1 (bone morphogenic protein/retinoic acid inducible neural specific 1): inferred by curator [TRRUST]; PMID 29087512, 15857687
- Bsx (brain specific homeobox): chromatin immunoprecipitation assay, inferred by curator [GTRD, TRRUST]; PMID 17944879, 29087512, 27924024
- Cacna1h (calcium channel, voltage-dependent, T type, alpha 1H subunit): inferred by curator [TRRUST]; PMID 29087512, 22431737
- Celsr3 (cadherin, EGF LAG seven-pass G-type receptor 3): chromatin immunoprecipitation assay, inferred by curator [GTRD, TRRUST]; PMID 25113559, 29087512, 27924024
- Dyrk1a (dual-specificity tyrosine phosphorylation regulated kinase 1a): chromatin immunoprecipitation assay, inferred by curator [GTRD, TRRUST]; PMID 29087512, 27924024, 21252229
- Gjd2 (gap junction protein, delta 2): chromatin immunoprecipitation assay, inferred by curator [GTRD, TRRUST]; PMID 27924024, 29087512, 14565956
- Grin2b (glutamate receptor, ionotropic, NMDA2B (epsilon 2)): inferred by curator [TRRUST]; PMID 29087512, 15755907
- Kcnn4 (potassium intermediate/small conductance calcium-activated channel, subfamily N, member 4): chromatin immunoprecipitation assay, inferred by curator [GTRD, TRRUST]; PMID 29087512, 27924024, 16209944
- Npas4 (neuronal PAS domain protein 4): chromatin immunoprecipitation assay, inferred by curator [GTRD, TRRUST]; PMID 27924024, 29087512, 24291638
- Oprm1 (opioid receptor, mu 1): chromatin immunoprecipitation assay, inferred by curator [GTRD, TRRUST]; PMID 15322094, 17130167, 20357131, 27924024, 29087512
- Penk (preproenkephalin): inferred by curator [TRRUST]; PMID 21832040, 29087512
- Scn8a (sodium channel, voltage-gated, type VIII, alpha): inferred by curator [TRRUST]; PMID 17924165, 29087512
- Srrm4 (serine/arginine repetitive matrix 4): chromatin immunoprecipitation assay, inferred by curator [GTRD, TRRUST]; PMID 21884984, 29087512, 27924024
- Tph2 (tryptophan hydroxylase 2): chromatin immunoprecipitation assay, inferred by curator [GTRD, TRRUST]; PMID 29087512, 17613521, 27924024

Transcription factor: Rest (RE1-silencing transcription factor)
